# ATOH1 human tf ARCHS4 coexpression

Organism: Homo sapiens
Source: Enrichr library ARCHS4 TFs Coexp
Set type: genes whose expression correlates most with the named gene across public RNA-seq samples
Resource: http://amp.pharm.mssm.edu/archs4

Genes (299):
SLC39A5, POU3F2, FAM3D, CAPN9, TMIGD1, TFF3, GMDS, GCNT3, KRT20, GPR160, TJP3, TDP2, GBA3, SLC5A12, MUC3A, MISP, CLCA4, USH1C, TMSB4XP4, APOA4, ABHD17C, CLCA1, C19orf33, CLDN23, B3GNT3,
RP11-641A6.5, C17orf78, PCK2, CCL11, SLC6A19, IGFBPL1, PHGR1, GUCY2C, WNT2B, LRRC31, FABP2, UGT1A5, TRIM40, DACH1, JCHAIN, APOBEC1, KIF4B, HHLA2, DHRS11, ADGRG7, OSTCP8, HSD11B2, TMEM253, TMEM238L, PLS1,
SLC16A2, GGT6, ARL14, NXPE2, AKR7A3, C1orf115, GPA33, HNF4A, NBL1, CCL25, CCDC68, EPB41L4B, CA7, MYO1A, MS4A12, AQP8, HPGD, ACE, BTNL3, ATP10B, RP5-1065J22.4, CAMK1G, FCGBP, SOWAHA, RETSAT,
TMEM45B, MYO1D, CTA-246H3.11, EPS8L3, GUCA2B, WWP1P1, PLA2G2A, UGT2A3, CASP5, IGHV3-74, MOGAT2, GUCA2A, DEFA6, FUT3, SLC10A2, CPO, ABHD17AP5, PLEKHG6, ALDOB, CCL15-CCL14, INAVA, NAT2, ACE2, TRIM15, ENPEP,
KHK, ADTRP, SLC13A2, PTPRH, INSM1, NHERF4, AKR7L, PRAP1, SLC46A3, CALML4, MYH14, SLC3A1, HKDC1, RP11-1134I14.2, CHP2, SLC17A4, GPX2, ITLN1, BCL2L15, ATP8B1, PRR15, SDCBP2, DQX1, SLC9A3, AOC1,
TM4SF20, HEPH, CEACAM1, IL22RA1, HSD17B11, IHH, MUC12, APCDD1, BTNL8, EPCAM, GNA11, KCTD9P2, CDC42EP5, SLC15A1, GPR15LG, CDHR5, SLC5A1, MAOA, MTTP, SUCLG2, NNAT, CYP4F12, IGHA2, CLDN15, LCN2,
UNC5CL, MYO7B, TAGLN3, MS4A10, CHRNA5, MUC13, KLF5, GBP3, SLC5A9, ERICH4, PCK1, SLC7A9, LGALS4, CLDN3, MST1R, TSPAN8, LYPD8, PLCB3, UBE3AP2, RP11-524C21.1, DPEP1, MEP1B, KCTD9P6, ADAMDEC1, VIL1,
DEFA5, CEACAM7, OLFM4, GIPC2, ABCG2, RP1-313L4.4, ST6GALNAC1, NOS2, ISX, VDR, RETNLB, CA4, BAIAP2L2, SLC44A4, OLIG3, SLC26A3, SAP30, NR1I2, HNF4G, CDX2, LIFR, SLC22A23, CGN, TMPRSS2, CREB3L3,
CDX1, MEP1A, NOX1, TMEM82, MTMR11, PYY, XPNPEP2, ARHGEF16, CES2, SLC23A1, CLRN3, BTF3P2, SPINK4, VILL, SLC1A1, LHX9, LRRC66, POF1B, CLDN7, TRIM31, SLC51B, SELENBP1, TINAG, DMBT1, FABP1,
REG4, TUBAL3, MGAM, MUC17, KCNK5, NLRP6, FXYD3, CEACAM5, B3GALT5, ELF3, CDH17, INPP5E, CYP2C18, SLC26A2, ITLN2, ANPEP, RP11-310A13.2, TM6SF2, RP11-77K12.7, NEURL1B, NXPE1, ANKS4B, NR2F1, SELENOP, CDHR2,
TBX10, PIGR, VDAC1P3, ANO9, URAD, PRR15L, PBLD, ZG16, ENTPD8, SI, ENTPD5, DGAT1, UGT2B17, GALNT4, PRSS8, AMN, SACK1E, C11orf86, TST, MYO5B, ANKRD9, MUC2, ST14, XDH, KCNJ13,
OTOP2, REG3A, CBLC, ACSL5, CAPN5, RP5-859M6.1, RSPO1, LRRC19, TMEM54, NAALADL1, PPP1R14D, FABP6, RBP2, AGR3, FAM3B, NR1H4, REP15, NXPE4, RPS26, LNX2, CES3, AGR2, FBXO39, NR3C2
